Organism: Homo sapiens
Source: Orphanet rare diseases and associated genes

Associated genes (2):
- AMHR2 (anti-Mullerian hormone receptor type 2): disease-causing germline mutation(s), PMID:23295284
- AMH (anti-Mullerian hormone): disease-causing germline mutation(s), PMID:23295284

Disease: Persistent Müllerian duct syndrome
A rare disorder/difference of sex development (DSD) characterized by the persistence of Müllerian derivatives, the uterus and/or fallopian tubes, in otherwise normally virilized boys.
Identifier: ORPHA:2856
Parent terms: is a 46,XY difference of sex development of endocrine origin; is a Rare genetic disorder with obstructive azoospermia; is a Rare disorder with obstructive azoospermia
